Organism: Homo sapiens
Source: GenCC gene-disease validity submissions

Genes (1):
- FGFR3 (fibroblast growth factor receptor 3): strong (autosomal dominant, Ambry Genetics); definitive (autosomal dominant, ClinGen) PMID:7670477 PMID:8589686; strong (autosomal dominant, Labcorp Genetics (formerly Invitae)) PMID:7670477 PMID:8880574; supportive (autosomal dominant, Orphanet) PMID:20301650 PMID:23149434; 2 more

Disease: hypochondroplasia
Identifier: MONDO:0007793
